GO term: leukotriene D4 catabolic process
Species: Bos taurus
Database: Gene Ontology annotations
Description: The chemical reactions and pathways resulting in the breakdown of leukotriene D4.
Identifier: GO:1901749
Synonyms: leukotriene D4 breakdown; leukotriene D4 catabolism; leukotriene D4 degradation
Parent terms: is a leukotriene catabolic process; is a sulfur compound catabolic process; is a icosanoid catabolic process
Aspect: biological process
Evidence codes: IEA electronic annotation; ISS sequence or structural similarity

Genes annotated directly (2):
- DPEP2 (dipeptidase 2): involved in, IEA
- DPEP1 (dipeptidase 1): involved in, ISS
